MP_ABNORMAL_PREDENTIN_MORPHOLOGY
Mus musculus, MSigDB 2026.2.Mm, Mammalian Phenotype Ontology

any structural anomaly of the initial type I collagen-rich unmineralized extracellular matrix synthesized and secreted by odontoblasts and located at the dentin-pulp interface; predentin is converted to dentin when hydroxyapatite crystals are deposited on the predentin

Exact source: MP:0030543

Members (5):
- Csf1 (colony stimulating factor 1 (macrophage))
- Dmp1 (dentin matrix protein 1)
- Dspp (dentin sialophosphoprotein)
- Ssu2 (ssu-2 homolog)
- Tcirg1 (T cell, immune regulator 1, ATPase, H+ transporting, lysosomal V0 protein A3)
